Organism: Homo sapiens
Source: miEAA, GO Annotations indirect mature

microRNAs (461):
hsa-miR-1264, hsa-miR-6884-5p, hsa-miR-654-3p, hsa-miR-6729-3p, hsa-miR-3162-3p, hsa-miR-146a-5p, hsa-miR-1229-5p, hsa-miR-892b, hsa-miR-326, hsa-miR-581, hsa-miR-23b-3p, hsa-miR-1295b-5p, hsa-miR-18a-5p, hsa-miR-3606-3p, hsa-miR-520e-3p, hsa-miR-940, hsa-miR-1257, hsa-miR-223-3p, hsa-miR-3125, hsa-miR-1224-3p, hsa-miR-1252-3p, hsa-miR-155-5p, hsa-miR-4534, hsa-miR-206, hsa-miR-378i,
hsa-miR-21-5p, hsa-miR-6886-3p, hsa-miR-6830-3p, hsa-miR-6859-5p, hsa-miR-518a-5p, hsa-miR-146b-3p, hsa-miR-497-5p, hsa-miR-1912-3p, hsa-miR-6778-5p, hsa-miR-769-5p, hsa-miR-24-3p, hsa-miR-4802-3p, hsa-miR-29a-3p, hsa-miR-542-3p, hsa-miR-99a-5p, hsa-miR-374b-5p, hsa-miR-380-3p, hsa-miR-4723-3p, hsa-miR-5591-5p, hsa-miR-4759, hsa-miR-554, hsa-miR-371a-5p, hsa-miR-4514, hsa-miR-3974, hsa-miR-495-3p,
hsa-miR-6512-3p, hsa-miR-1225-5p, hsa-miR-6871-5p, hsa-miR-500a-5p, hsa-miR-6503-3p, hsa-miR-196b-5p, hsa-miR-105-5p, hsa-miR-6873-3p, hsa-miR-221-3p, hsa-miR-5193, hsa-miR-154-5p, hsa-miR-1261, hsa-miR-96-5p, hsa-miR-1197, hsa-miR-891a-5p, hsa-miR-543, hsa-miR-138-5p, hsa-miR-3666, hsa-miR-30a-5p, hsa-miR-4713-5p, hsa-miR-3652, hsa-miR-421, hsa-miR-6799-3p, hsa-miR-766-5p, hsa-miR-3120-3p,
hsa-miR-4757-3p, hsa-miR-504-3p, hsa-miR-548aw, hsa-miR-2116-3p, hsa-miR-6851-3p, hsa-miR-4709-5p, hsa-miR-660-3p, hsa-miR-6764-3p, hsa-miR-1184, hsa-miR-10a-5p, hsa-miR-22-3p, hsa-miR-98-5p, hsa-miR-8069, hsa-miR-19b-3p, hsa-miR-4648, hsa-miR-591, hsa-miR-192-3p, hsa-miR-4326, hsa-miR-1245a, hsa-miR-302c-5p, hsa-miR-378c, hsa-miR-6838-3p, hsa-miR-378h, hsa-miR-4639-3p, hsa-miR-3135b,
hsa-miR-4433a-5p, hsa-miR-6165, hsa-miR-365b-3p, hsa-miR-6895-3p, hsa-miR-4711-3p, hsa-miR-4524a-3p, hsa-miR-4524b-5p, hsa-miR-302d-3p, hsa-miR-548c-3p, hsa-miR-500b-3p, hsa-miR-218-5p, hsa-miR-202-5p, hsa-miR-135a-3p, hsa-miR-9-3p, hsa-miR-502-5p, hsa-miR-20a-3p, hsa-miR-6720-5p, hsa-miR-423-5p, hsa-miR-518c-5p, hsa-miR-3664-5p, hsa-miR-4797-5p, hsa-miR-708-5p, hsa-miR-1260b, hsa-miR-524-5p, hsa-miR-4654,
hsa-miR-4261, hsa-miR-4282, hsa-miR-371b-3p, hsa-miR-4705, hsa-miR-20b-5p, hsa-miR-324-5p, hsa-miR-455-5p, hsa-miR-136-3p, hsa-miR-4540, hsa-miR-363-3p, hsa-miR-3191-5p, hsa-miR-95-5p, hsa-miR-92b-3p, hsa-miR-503-3p, hsa-miR-4678, hsa-miR-4638-3p, hsa-miR-4271, hsa-miR-3121-3p, hsa-miR-6770-5p, hsa-miR-496, hsa-miR-184, hsa-miR-381-3p, hsa-miR-215-3p, hsa-miR-548g-5p, hsa-miR-3613-3p,
hsa-miR-3714, hsa-miR-6507-3p, hsa-miR-624-5p, hsa-miR-199a-3p, hsa-miR-1199-5p, hsa-miR-527, hsa-miR-16-5p, hsa-miR-6509-5p, hsa-miR-4765, hsa-miR-610, hsa-miR-454-3p, hsa-miR-548f-5p, hsa-miR-4264, hsa-miR-6866-3p, hsa-miR-5584-5p, hsa-miR-586, hsa-miR-330-5p, hsa-miR-133b, hsa-miR-335-5p, hsa-miR-4722-5p, hsa-miR-106a-3p, hsa-let-7c-5p, hsa-miR-3121-5p, hsa-miR-4769-5p, hsa-miR-378d,
hsa-miR-4797-3p, hsa-miR-4482-5p, hsa-miR-494-3p, hsa-miR-519c-3p, hsa-miR-3916, hsa-miR-342-3p, hsa-miR-642b-5p, hsa-miR-125a-5p, hsa-miR-4296, hsa-miR-519d-3p, hsa-miR-3136-3p, hsa-miR-2467-3p, hsa-miR-4279, hsa-miR-4695-5p, hsa-miR-148a-3p, hsa-miR-4635, hsa-miR-32-5p, hsa-miR-6512-5p, hsa-miR-4289, hsa-miR-338-5p, hsa-miR-605-3p, hsa-miR-874-3p, hsa-miR-378a-3p, hsa-miR-186-5p, hsa-miR-296-3p,
hsa-miR-340-5p, hsa-miR-139-5p, hsa-miR-27a-5p, hsa-miR-126-3p, hsa-miR-17-5p, hsa-miR-3690, hsa-miR-7977, hsa-miR-25-3p, hsa-miR-548n, hsa-let-7d-5p, hsa-miR-3664-3p, hsa-miR-3163, hsa-miR-325, hsa-miR-215-5p, hsa-miR-582-5p, hsa-miR-31-3p, hsa-miR-92a-3p, hsa-miR-4519, hsa-miR-6822-5p, hsa-miR-3064-3p, hsa-miR-942-5p, hsa-miR-6875-3p, hsa-miR-532-3p, hsa-miR-548az-5p, hsa-miR-4328,
hsa-miR-6808-5p, hsa-miR-331-5p, hsa-miR-512-5p, hsa-miR-382-5p, hsa-miR-498-5p, hsa-miR-145-5p, hsa-miR-5681b, hsa-miR-1251-5p, hsa-miR-4265, hsa-miR-5008-3p, hsa-miR-4254, hsa-miR-3688-3p, hsa-miR-4446-5p, hsa-miR-493-3p, hsa-miR-1255b-2-3p, hsa-miR-107, hsa-miR-100-5p, hsa-miR-7155-3p, hsa-miR-26b-5p, hsa-miR-15b-5p, hsa-miR-302a-3p, hsa-miR-2681-5p, hsa-miR-130a-3p, hsa-miR-186-3p, hsa-miR-599,
hsa-miR-106b-5p, hsa-miR-23a-3p, hsa-miR-4716-5p, hsa-miR-1304-3p, hsa-miR-34b-5p, hsa-miR-571, hsa-miR-548t-5p, hsa-miR-378b, hsa-miR-181a-5p, hsa-miR-365a-3p, hsa-miR-373-3p, hsa-miR-9-5p, hsa-miR-3680-3p, hsa-miR-152-3p, hsa-miR-5581-3p, hsa-miR-6872-3p, hsa-miR-6750-5p, hsa-miR-301a-3p, hsa-miR-4295, hsa-miR-324-3p, hsa-miR-3678-3p, hsa-miR-935, hsa-miR-4524b-3p, hsa-miR-3919, hsa-miR-149-3p,
hsa-miR-185-5p, hsa-miR-4300, hsa-miR-103a-3p, hsa-miR-7157-3p, hsa-miR-505-3p, hsa-miR-4322, hsa-miR-140-3p, hsa-miR-1236-3p, hsa-miR-4768-3p, hsa-miR-3934-3p, hsa-miR-204-5p, hsa-miR-302b-3p, hsa-miR-4430, hsa-miR-548x-5p, hsa-miR-451a, hsa-miR-6879-3p, hsa-miR-122-5p, hsa-miR-148b-3p, hsa-miR-1303, hsa-let-7a-5p, hsa-miR-101-3p, hsa-miR-656-3p, hsa-miR-125b-5p, hsa-miR-6077, hsa-miR-4667-3p,
hsa-miR-4729, hsa-miR-30e-5p, hsa-miR-3927-5p, hsa-miR-5000-3p, hsa-miR-6737-3p, hsa-miR-8082, hsa-miR-5586-3p, hsa-miR-4436a, hsa-miR-329-5p, hsa-miR-1250-3p, hsa-miR-3154, hsa-miR-3611, hsa-miR-150-5p, hsa-miR-378e, hsa-miR-1227-3p, hsa-miR-7110-3p, hsa-miR-593-3p, hsa-miR-4762-5p, hsa-miR-409-3p, hsa-miR-19a-3p, hsa-let-7e-5p, hsa-miR-222-3p, hsa-miR-6889-3p, hsa-miR-1260a, hsa-miR-219a-1-3p,
hsa-miR-6800-5p, hsa-miR-188-5p, hsa-miR-607, hsa-miR-520d-5p, hsa-miR-1233-5p, hsa-miR-93-5p, hsa-miR-374a-5p, hsa-miR-4689, hsa-miR-920, hsa-miR-503-5p, hsa-miR-3160-3p, hsa-miR-4524a-5p, hsa-miR-6849-3p, hsa-let-7b-5p, hsa-miR-4692, hsa-miR-4286, hsa-miR-382-3p, hsa-miR-7976, hsa-miR-3183, hsa-miR-3928-3p, hsa-miR-377-5p, hsa-miR-6824-3p, hsa-miR-302c-3p, hsa-miR-765, hsa-miR-519a-3p,
hsa-miR-601, hsa-miR-6081, hsa-miR-3686, hsa-miR-146b-5p, hsa-miR-15a-5p, hsa-miR-200a-3p, hsa-miR-367-3p, hsa-miR-449c-5p, hsa-miR-10a-3p, hsa-miR-4695-3p, hsa-miR-1252-5p, hsa-miR-450b-5p, hsa-miR-30e-3p, hsa-miR-6787-3p, hsa-miR-548an, hsa-miR-3065-3p, hsa-miR-424-5p, hsa-miR-7515, hsa-miR-8079, hsa-miR-195-5p, hsa-miR-183-5p, hsa-miR-513a-3p, hsa-miR-6751-3p, hsa-miR-1976, hsa-miR-6893-5p,
hsa-miR-199a-5p, hsa-miR-6817-3p, hsa-miR-5008-5p, hsa-miR-6516-5p, hsa-miR-7-5p, hsa-miR-6796-5p, hsa-miR-767-5p, hsa-miR-511-5p, hsa-miR-3143, hsa-miR-4433a-3p, hsa-miR-192-5p, hsa-miR-4517, hsa-miR-802, hsa-miR-339-3p, hsa-miR-3689d, hsa-miR-5701, hsa-miR-4303, hsa-miR-1263, hsa-miR-302b-5p, hsa-miR-34a-5p, hsa-miR-6887-3p, hsa-miR-130b-3p, hsa-miR-33a-3p, hsa-miR-29b-3p, hsa-miR-301b-3p,
hsa-miR-196a-5p, hsa-miR-6726-5p, hsa-miR-337-3p, hsa-miR-378f, hsa-miR-375-3p, hsa-miR-3173-5p, hsa-miR-6773-3p, hsa-miR-548au-3p, hsa-miR-646, hsa-miR-4641, hsa-miR-513c-3p, hsa-miR-4684-5p, hsa-miR-3650, hsa-miR-4742-3p, hsa-miR-3161, hsa-miR-422a, hsa-miR-6883-3p, hsa-miR-6838-5p, hsa-miR-6769b-3p, hsa-miR-3130-5p, hsa-miR-1301-3p, hsa-miR-1470, hsa-miR-548aj-5p, hsa-miR-20a-5p, hsa-miR-637,
hsa-miR-34c-3p, hsa-miR-185-3p, hsa-miR-5588-3p, hsa-miR-3134, hsa-miR-517-5p, hsa-miR-376a-5p, hsa-miR-508-3p, hsa-miR-4778-5p, hsa-miR-628-3p, hsa-miR-625-3p, hsa-miR-6866-5p, hsa-miR-300, hsa-miR-3115, hsa-miR-501-5p, hsa-miR-124-3p, hsa-miR-2682-5p, hsa-miR-6759-5p, hsa-miR-320a-3p, hsa-miR-519b-3p, hsa-miR-10b-5p, hsa-miR-143-3p, hsa-miR-877-5p, hsa-miR-507, hsa-miR-5680, hsa-miR-425-5p,
hsa-miR-193b-3p, hsa-miR-1273h-3p, hsa-miR-2054, hsa-miR-4530, hsa-miR-5088-3p, hsa-miR-4268, hsa-miR-557, hsa-miR-4746-3p, hsa-miR-1468-3p, hsa-miR-6794-3p, hsa-miR-29c-3p

microRNA set: NIK/NF-kappaB signaling (GO:0038061)
